# photoreceptor cell cilium

Organism: Gallus gallus
Source: Gene Ontology annotations
Aspect: cellular component
Evidence codes: IBA biological aspect of ancestor; IEA electronic annotation

A specialised 9+0 non-motile cilium found in photoreceptor cells. A ciliary transition zone called 'photoreceptor connecting cilium' links the photoreceptor outer segment to the inner segment.

Genes annotated directly (3):
- CFAP410 (cilia and flagella associated protein 410): located in, IEA
- PEX6 (peroxisomal biogenesis factor 6): located in, IEA
- USH1G (USH1 protein network component sans): is active in, IBA | located in, IEA

Further genes annotated to more specific terms (77):
A0A8V0XIN7, A0A8V0XJM7, A0A8V0Y8D1, A0A8V0YC42, A0A8V0ZJZ3, A0A8V0ZZG3, A0A8V1AK15, ABCA4, ANK3, ARR3, BBS4, BSG, CDC50A, CDHR1, CEP250, CERKL, CIB2, CNGA1, CRB1, CRY1, CRY2, FAM161A, GNAT2, GNAT3, GNB1,
GRK7, GUCA1A, GUCA1B, GUCA1C, HNF1A, IFT140, IFT20, IFT52, IFT57, IMPG1, IQCB1, LCA5, LOC430443, LOC771085, LYAR, MAGI2, MAP1A, MAP1B, MYO3B, MYO7A, NPHP4, OCRL, OPN1LW, OPN1MSW, OPN1SW,
OPN2SW, OPN5, OPN5L1, OPN5L2, OPNP, PCARE, PCDH15, PDC, PDE6C, PDE6H, PROM1, PRPH2, PTGS1, RHO, RP1, RPGR, RPGRIP1L, SAG, SEPTIN2, SLC24A1, SLC24A4, SPATA7, TBCC, TOPORS, USH2A,
VCAN, WHRN

Identifier: GO:0097733
Synonyms: photoreceptor cilium
Parent terms: is a neuron projection; is a 9+0 non-motile cilium
Child terms with annotated genes: photoreceptor outer segment (65); photoreceptor connecting cilium (22)
